# L-glutamine metabolic process

Organism: Caenorhabditis elegans
Source: Gene Ontology annotations
Aspect: biological process
Evidence codes: IBA biological aspect of ancestor; IEA electronic annotation

The chemical reactions and pathways involving glutamine, 2-amino-4-carbamoylbutanoic acid.

Genes annotated directly (1):
- pyr-1 (Glutamine-dependent carbamoyl-phosphate synthase): involved in, IEA; IBA

Genes annotated directly: involved in, IEA (10):
- glna-2 (Putative glutaminase 2;glutaminase)
- ctps-1 (CTP synthase)
- ppat-1 (Amidophosphoribosyltransferase)
- gfat-1 (glutamine--fructose-6-phosphate transaminase (isomerizing))
- glna-3 (Putative glutaminase 3)
- asns-1 (Asparagine synthetase)
- glna-1 (glutaminase)
- gfat-2 (glutamine--fructose-6-phosphate transaminase (isomerizing))
- W07E11.1 (glutamate synthase (NADH))
- asns-2 (Asparagine synthetase)

Further genes annotated to more specific terms (5):
- gln-1 (glutamine synthetase)
- gln-3 (Glutamine synthetase;glutamine synthetase)
- gln-6 (glutamine synthetase)
- gln-2 (putative glutamine synthetase)
- gln-5 (glutamine synthetase)

Identifier: GO:0006541
Synonyms: glutamine metabolism
Parent terms: is a proteinogenic amino acid metabolic process
Child terms with annotated genes: L-glutamine catabolic process (3); ammonia assimilation cycle (1); L-glutamine biosynthetic process (5)
